Organism: Homo sapiens
Source: Rat Genome Database disease ontology annotations
Evidence codes: IAGP association of genotype and phenotype

Genes annotated directly (1):
- MAB21L1 (mab-21 like 1): IAGP from OMIM

Disease: Cerebellar, Ocular, Craniofacial, and Genital Syndrome
A disease characterized by moderate to severe developmental delay and impaired intellectual development, severe cerebellar hypoplasia, a noticeably short forehead, medially sparse/flared and laterally extended eyebrows, corneal dystrophy, underdeveloped labioscrotal folds, and tufts of hair extruding from the lactiferous ducts with breast and nipple underdevelopment.
Identifier: DOID:9008126
Synonyms: COFG; MAB21L1-RELATED DISORDER; MAB21L1-RELATED DISORDERS
Parent terms: is a reproductive system disease; is a cerebellar disease; is a eye disease; is a Craniofacial Abnormalities
